generalized osteosclerosis
Homo sapiens, Harmonizome dataset GWASdb SNP-Phenotype Associations

An abnormal increase of bone mineral density with generalized involvement of the skeleton. (Human Phenotype Ontology, HP_0005789)

Link: http://jjwanglab.org/gwasdb/gwasdb2/gwasdb2/go_trait/HP:0005789
Set type: phenotype
Association: gene-phenotype associations by manual GWAS curation
Measurement: genetic association by data aggregation from genome-wide association and other genetic association studies

Genes (365):
HLA-DRA, IL23R, STAT4, TSBP1, LPP, ATG16L1, NOTCH4, TNXB, BLTP1, OTUD3, ATXN2, ITGAM, HLA-DPA1, ERBB3, BAG6, TAP2, MCCD1, CARINH, HLA-F-AS1, EHMT2, CLEC16A, HLA-DMB, C2, NAA25, CD58,
NKX2-3, ETS1, CTSH, HLA-DQA2, HLA-DQB2, HLA-DRB4, IL13, EVI5, TAGAP, ZGPAT, CFB, TRAF1, TNFRSF1A, TNFSF14, AHI1, TNPO3, LACC1, BTNL2, PUS10, TNIP1, HLA-DQA1, TNFAIP3, GSDMB, CEP43, MST1,
MMEL1, BACH2, GLIS3, ANKRD55, CD86, SIRPG, IL2RA, HLA-DMA, CCR6, CD69, IFIH1, PRKD2, CYP24A1, METTL1, CDSN, PSORS1C1, POU5F1, CTLA4, CBLB, STAT3, SP140, PTPN2, TNFSF15, TCF19, SLC30A7,
KIF1B, BANK1, RNF5, BRD2, NCOA5, SPRED2, PPT2, CDKAL1, ZMIZ1, STAT2, LOC100506459, ITLN1, JAZF1, INAVA, ATXN2L, AGAP2, HORMAD2, SBNO2, DHX16, ICOSLG, AGER, TIMMDC1, MALT1, CD247, CD6,
IGF2, PHRF1, DKKL1, MAPK1, ZNF767P, SKAP2, ICOS, RNASEL, HLA-DPB1, PXK, PLEK, PVT1, ARHGAP31, CD40, CLECL1, CD226, SPATA2, MPV17L2, MERTK, C6orf15, ADAD1, SLC15A2, UBASH3A, BATF, CIMAP1B,
IL7R, CTNNA3, MLANA, ZFP90, LOC100506047, SLC44A4, IL17REL, MACIR, FAM107A, HLA-F, RPS6KB1, KCNMA1, ZBTB46, MANBA, SOX5, PRRC2A, HSPA1L, WHR1, MGAT5, EPS15L1, SKIC2, HCG22, HACE1, PRKRA, SPEF2,
LOC100294145, NELFE, SAE1, AK5, SUMF1, MSH5, MPHOSPH9, MYNN, SNHG28, TMEM39A, CLSTN2, SYK, GRB10, ARHGEF10, GPC5, PVR, ZNF433, KIF21B, VAV2, TRIM31, KANK1, MUCL3, LINC01551, ASAP1, PDZRN4,
CSMD1, LEKR1, NDFIP1, DNAJB11, RAPGEF5, RPL5, RREB1, RELN, FCRL3, NRXN1, MOG, C1GALT1, ALPK2, TRIM2, EGFL6, CHST12, PLCL2, NLRP11, CARMIL1, SLC24A3, TIAM1, TOGARAM2, TLL1, PCSK5, YWHAG,
MET, AXDND1, OPCML, TG, KPNB1, IL12A, LOC100506023, NCKAP5, GPR75-ASB3, SAMD12, VTI1A, POPDC3, POU2F3, FHIT, DDX39B, IMMP2L, HSDL1, ETV6, CDH18, PCDH7, DYSF, DIPK1A, ELMO1, ERBB4, PHACTR2,
HS6ST3, TRIM10, HDAC9, SDCBP2, NXN, TBC1D4, CLDN14, RNF213, PARD3B, TNKS, SMAD3, EFNA5, APBB1IP, MCTP2, CNDP2, GRM7, DGKQ, DPPA2, PKIA, HEMK1, RBMS3, CCHCR1, MAML3, GATC, CYFIP1,
NKAIN2, ALDH1A2, EVA1A, HSD17B2, CD300A, ZNF423, NSD1, CASK, COL27A1, SLIT3, NPHS2, DENND1A, ERG, TGFBR3, LRRC4C, PSORS1C2, ANKRD26P3, GRIK1, NRG1, GALNT17, CTNND2, STX8, E2F5, MAGEB10, TNP2,
RBFOX1, TRAPPC9, ST6GALNAC3, LOC388210, CACNA2D1, CPVL, MUC22, PTCHD1-AS, CPE, KSR2, ARHGEF12, CADM2, MUC21, SYN3, ZBTB20, CRACD, CPNE4, AACS, RIN2, BABAM2, ARHGEF3, TRIM26, ASB3, APOM, DNAAF4,
A2ML1, PLXNA2, CNTN6, ROBO2, OSBP2, NCF4, IL6, EPHA6, SFSWAP, LOC158435, RPS6KA1, ARHGAP17, PPP3CA, ZFP69, IL7, RAB3B, HNRNPLL, RRP1B, ALK, ARMC9, GFI1, AGBL1, KDM4C, TSPAN16, IRAK2,
GRIK4, GIMAP1-GIMAP5, DSCAML1, NOL10, TENM4, CENPM, AGPAT1, CHODL, RSPO2, NPAS3, C1QB, SUSD3, DOCK2, SORBS2, CADPS2, FBXO32, USP8, HPGDS, DNM3, LRRK1, UNC5B, PTGER3, CTNNA2, ICAM3, PDZD2,
CDH11, TTYH2, IL12RB2, HAPLN1, COL25A1, PAK5, TAFA1, MXD1, HDGFL3, DIAPH1, CYB5B, LOC440600, KLRB1, DSCAM, STK39
